Set: hsa-miR-224
Species: Homo sapiens
Database: Harmonizome dataset TargetScan Predicted Nonconserved microRNA Targets
Link: http://www.targetscan.org/cgi-bin/targetscan/vert_70/targetscan.cgi?mirg=hsa-miR-224
Set type: microRNA
Association: target gene-microRNA associations predicted using nonconserved miRNA seed sequences
Measurement: association by computational motif search

Genes (400):
HORMAD2, AP3M1, MAD2L1BP, HUS1, KLF10, PPAT, TFB1M, H2BW2, NME9, RIF1, HNRNPA3, MCEMP1, FRMD8, ADAR, PAPSS2, STRIP2, PCDH10, TMEM230, UBR4, RASEF, AK9, PRRX1, H2BW1, ARHGAP11A, ESX1,
TERB2, PPP2R1B, PRSS33, RNF13, UTY, SIKE1, ATG4A, SYS1, TANK, MSRA, PRDM5, SETDB2, MPZL1, ELOC, LYRM9, SEMA3C, FSTL5, SAP30BP, CXCR2, LIN7C, CRNKL1, CUTC, IFNGR1, GORAB, SLC25A3,
CPAP, ACAT1, SLITRK2, TNFAIP1, EIF3E, GTF3C4, SLC17A6, NPFFR2, DNAH17, SLC26A7, PJA2, LDB3, C12orf57, SRGAP1, ADAMDEC1, SIM1, RBBP9, HNRNPLL, SP8, UBE2D3, EPGN, PRSS16, C5orf47, ZSCAN32, POLR1B,
TNS3, ZDHHC20, RUFY2, LETMD1, NOL3, TMEM215, BMPR1B, PPDPFL, LMBRD2, ITM2B, CYP2S1, HCAR1, ITPR1, SLC4A10, PAFAH1B2, EMSY, SYNE2, DDX3Y, PRSS12, BTRC, BLOC1S2, ALDH3B2, STAM2, DNAH6, PRDX3,
ZNF398, PGGT1B, SLC25A16, FAM177B, NCOR1, CACYBP, COL19A1, SPAG8, CLASP2, DYNAP, F2RL1, ZCCHC17, ORMDL1, ST3GAL5, BRCA1, NRROS, CCDC120, CHD6, GASK1B, TMPPE, UBE4B, SLMAP, TRAK1, RNASEH2B, HSBP1,
UBE2J1, DIAPH3, RRS1, RAD51B, HS6ST3, POGZ, SLCO3A1, AMN1, NRCAM, AADAT, PARS2, SMARCA5, DUSP16, MRPS16, DPY19L3, MPDU1, SH3BP5, MINPP1, ZNF331, PLCD3, FUNDC2, DOT1L, INIP, FHL2, FUT5,
OXNAD1, CDKN1A, TMEM161B, SAMD11, NR2C1, KLRF1, PRKAB1, PSPC1, MTRR, GPR82, YLPM1, TRDMT1, SLC44A5, ZNF469, GULP1, PIK3C2A, USP6NL, TLE4, FKBP5, ESM1, NCOA6, CROT, AJAP1, C20orf202, DR1,
TDP1, RNF145, ZFYVE28, LSM14B, CCDC117, ADH5, UBR5, GPT2, DNMBP, TENT5C, ATL2, DDX60L, CHRNB1, MAGT1, ACTR3B, GNG13, GLS2, GCC1, TMEM128, CIART, DTNA, DDIT3, NPR1, WDR20, CUL4B,
TULP4, MRPL47, H3-5, SOD1, ZC3HC1, TLL1, TBX1, ALDH18A1, MAP4K4, ZNF585A, NPL, SECISBP2, USO1, CDKAL1, ZNF586, CDNF, IGSF5, USH2A, ATF2, ZBTB43, XKRYP7, MYT1L, CD69, TSLIG1, KLHL24,
CNOT4, VSX1, CYP24A1, IGF2R, RBM12B, CYP2J2, ABHD5, PDGFRA, HSPA12A, LOC100130451, MAGEF1, FIBIN, MAMLD1, IGFBP3, PGK2, DRC8, WBP1L, FASTKD2, MYOZ3, NALF1, PHOX2B, KIF13B, PIMREG, MELTF, GPR83,
CHIT1, POLR2K, XKRY, XKR3, WT1, HELZ, ITGAM, SYNPO2, NKAIN2, ACSS1, GRAMD4, BID, FOXR2, EEF1AKMT2, GNAO1, TSHR, PFKFB2, SSH2, ITPRIPL2, BIVM, CARINH, PCDHB12, SEC16A, ZNF395, GTF2F1,
INSC, PTS, FAM110D, PPP1R3C, UBXN4, PLEKHA1, RNF144A, PCMTD2, PLCXD1, MFSD6, ARL4C, GPC6, KCNMA1, SI, SAXO6, SMIM15, CYSTM1, ANKRD49, API5, TMC1, INPP4A, INPP5F, SYTL2, NEK7, FSHR,
NUP133, TENT5D, SAP30L, NNT, CIP2A, TMX3, SYT16, KIAA0319L, ZNF280D, LAPTM4A, AHSG, DYDC2, POU3F2, GLS, SLC25A24, DYNC1LI1, EDIL3, SPTSSB, PHF3, UBE2NL, DEGS1, TMEM217, TMEM168, TTC39C, C3orf36,
KLF11, SLC37A4, TTC3, RELT, RIOK3, PDZD2, HMGCR, LPAR1, RRM2, PRELID3B, ZNF304, CLDN14, RND3, ACLY, OSBPL11, COMMD10, LHX9, C21orf91, LOC643802, ACSL4, EMP2, RASA4, ATP2C1, MCMDC2, CFHR5,
UBE2H, NXPE3, MBD2, TNFSF4, CD44, STMP1, ARK2N, AMPD3, CTU1, EIF4G3, SLC46A3, ATF3, SLC35E2A, PIGX, PPIL4, ZPBP2, CCSER1, POPDC2, UBA2, TRIM9, AIMP1, GPC5, PLXDC1, SLC5A9, YPEL5,
UBLCP1, ALDOB, ASCC1, RAB6A, SLC25A36, ANOS1, NUDT10, KCTD8, PRKCQ, CXCL11, TPR, HSD17B11, CRYBB2, NOX1, POP4, MAK, NPTN, CD99L2, FNBP1L, SLC10A2, WDR86, AATF, STK38, RBM27, MOXD1
